# calcitonin gene-related peptide receptor signaling pathway

Organism: Bos taurus
Source: Gene Ontology annotations
Aspect: biological process
Evidence codes: IEA electronic annotation

The series of molecular signals initiated by an extracellular calcitonin gene-related peptide (CGRP) combining with a calcitonin gene-related peptide receptor on the surface of the target cell. Calcitonin gene-related peptide receptors may form dimers, trimers or tetramers.

Genes annotated directly (2):
- CALCRL (calcitonin receptor like receptor): involved in, IEA
- SCN11A (sodium voltage-gated channel alpha subunit 11): involved in, IEA

Identifier: GO:1990408
Synonyms: calcitonin-gene-related peptide receptor signaling pathway; calcitonin-gene-related polypeptide receptor signaling pathway; CGRP receptor signaling pathway
Parent terms: is a calcitonin family receptor signaling pathway
